Disease: mitochondrial DNA depletion syndrome 19
Species: Homo sapiens
Database: GenCC gene-disease validity submissions
Identifier: MONDO:0033545

Genes (1):
- SLC25A10 (solute carrier family 25 member 10): moderate (autosomal recessive, Ambry Genetics); limited (unknown, Labcorp Genetics (formerly Invitae)) PMID:29211846 PMID:31185018; moderate (autosomal recessive, PanelApp Australia) PMID:29211846
